MP_KIDNEY_PAPILLARY_ATROPHY
Mus musculus, MSigDB 2026.2.Mm, Mammalian Phenotype Ontology

acquired diminution of the size of the apex (tip) of a renal pyramid associated with wasting as from death and reabsorption of cells, diminished cellular proliferation, decreased cellular volume, pressure, ischemia, malnutrition, reduced function or malfunction, or hormonal changes

Exact source: MP:0011304

Members (8):
Agt Crim1 Nfat5 Ace Fstl1 Ren1 Aqp2 Slc12a1
